Organism: Homo sapiens
Source: TransmiR v3, ChIP-seq

Level 1: binding at a predicted promoter (340):
hsa-let-7a-1, hsa-let-7a-2, hsa-let-7d, hsa-let-7f-1, hsa-mir-100, hsa-mir-10393, hsa-mir-10395, hsa-mir-10396a, hsa-mir-10396b, hsa-mir-10400, hsa-mir-10401, hsa-mir-10525, hsa-mir-10526, hsa-mir-10a, hsa-mir-11399, hsa-mir-11400, hsa-mir-11401, hsa-mir-1208, hsa-mir-12114, hsa-mir-12126, hsa-mir-12128, hsa-mir-12131, hsa-mir-12136, hsa-mir-1224, hsa-mir-1225,
hsa-mir-1228, hsa-mir-1229, hsa-mir-1231, hsa-mir-1233-2, hsa-mir-1237, hsa-mir-1249, hsa-mir-125b-1, hsa-mir-1260b, hsa-mir-1284, hsa-mir-1301, hsa-mir-1302-10, hsa-mir-1302-3, hsa-mir-130a, hsa-mir-130b, hsa-mir-1322, hsa-mir-141, hsa-mir-142, hsa-mir-144, hsa-mir-1469, hsa-mir-148a, hsa-mir-151a, hsa-mir-151b, hsa-mir-1537, hsa-mir-1587, hsa-mir-181c,
hsa-mir-181d, hsa-mir-182, hsa-mir-1825, hsa-mir-185, hsa-mir-188, hsa-mir-191, hsa-mir-192, hsa-mir-193b, hsa-mir-194-2, hsa-mir-196a-2, hsa-mir-197, hsa-mir-1972-1, hsa-mir-1972-2, hsa-mir-1976, hsa-mir-198, hsa-mir-199a-1, hsa-mir-199b, hsa-mir-200c, hsa-mir-211, hsa-mir-2115, hsa-mir-218-2, hsa-mir-2861, hsa-mir-29b-2, hsa-mir-29c, hsa-mir-301b,
hsa-mir-3116-2, hsa-mir-3122, hsa-mir-3125, hsa-mir-3132, hsa-mir-3135a, hsa-mir-3137, hsa-mir-3138, hsa-mir-3143, hsa-mir-3150b, hsa-mir-3154, hsa-mir-3155b, hsa-mir-3158-2, hsa-mir-3159, hsa-mir-3160-1, hsa-mir-3164, hsa-mir-3179-1, hsa-mir-3179-2, hsa-mir-3179-3, hsa-mir-3179-4, hsa-mir-3180-5, hsa-mir-3183, hsa-mir-3194, hsa-mir-3200, hsa-mir-320b-2, hsa-mir-320e,
hsa-mir-326, hsa-mir-330, hsa-mir-335, hsa-mir-33b, hsa-mir-3529, hsa-mir-3605, hsa-mir-3615, hsa-mir-362, hsa-mir-3646, hsa-mir-3648-1, hsa-mir-3648-2, hsa-mir-3649, hsa-mir-3651, hsa-mir-365a, hsa-mir-3675, hsa-mir-3678, hsa-mir-3679, hsa-mir-3680-1, hsa-mir-3681, hsa-mir-3686, hsa-mir-371b, hsa-mir-3919, hsa-mir-3925, hsa-mir-3927, hsa-mir-3945,
hsa-mir-3960, hsa-mir-425, hsa-mir-4252, hsa-mir-4256, hsa-mir-4257, hsa-mir-4260, hsa-mir-4267, hsa-mir-4276, hsa-mir-4280, hsa-mir-4289, hsa-mir-4294, hsa-mir-4298, hsa-mir-4304, hsa-mir-4316, hsa-mir-4323, hsa-mir-4324, hsa-mir-4325, hsa-mir-4420, hsa-mir-4422, hsa-mir-4425, hsa-mir-4434, hsa-mir-4435-1, hsa-mir-4437, hsa-mir-4439, hsa-mir-4457,
hsa-mir-4473, hsa-mir-4474, hsa-mir-4478, hsa-mir-4481, hsa-mir-4484, hsa-mir-4487, hsa-mir-4489, hsa-mir-4492, hsa-mir-4496, hsa-mir-4505, hsa-mir-4506, hsa-mir-4513, hsa-mir-4515, hsa-mir-451a, hsa-mir-4521, hsa-mir-4526, hsa-mir-4530, hsa-mir-4531, hsa-mir-4632, hsa-mir-4638, hsa-mir-4640, hsa-mir-4644, hsa-mir-4645, hsa-mir-4655, hsa-mir-4659a,
hsa-mir-4659b, hsa-mir-4668, hsa-mir-4669, hsa-mir-4672, hsa-mir-4676, hsa-mir-4678, hsa-mir-4687, hsa-mir-4688, hsa-mir-4706, hsa-mir-4709, hsa-mir-4712, hsa-mir-4724, hsa-mir-4728, hsa-mir-4729, hsa-mir-4732, hsa-mir-4736, hsa-mir-4739, hsa-mir-4746, hsa-mir-4748, hsa-mir-4761, hsa-mir-4772, hsa-mir-4773-2, hsa-mir-4781, hsa-mir-487a, hsa-mir-5009,
hsa-mir-500a, hsa-mir-500b, hsa-mir-501, hsa-mir-5010, hsa-mir-5011, hsa-mir-502, hsa-mir-5087, hsa-mir-5088, hsa-mir-5094, hsa-mir-5186, hsa-mir-5188, hsa-mir-5190, hsa-mir-5191, hsa-mir-5192, hsa-mir-5194, hsa-mir-532, hsa-mir-548a-2, hsa-mir-548aa-2, hsa-mir-548ac, hsa-mir-548ar, hsa-mir-548at, hsa-mir-548aw, hsa-mir-548ay, hsa-mir-548b, hsa-mir-548d-2,
hsa-mir-548h-2, hsa-mir-548o, hsa-mir-548s, hsa-mir-548u, hsa-mir-548v, hsa-mir-548z, hsa-mir-557, hsa-mir-5571, hsa-mir-5584, hsa-mir-5684, hsa-mir-5689, hsa-mir-5690, hsa-mir-5696, hsa-mir-5698, hsa-mir-5703, hsa-mir-5708, hsa-mir-5787, hsa-mir-585, hsa-mir-606, hsa-mir-607, hsa-mir-6073, hsa-mir-6077, hsa-mir-6080, hsa-mir-6125, hsa-mir-6129,
hsa-mir-6131, hsa-mir-6132, hsa-mir-614, hsa-mir-617, hsa-mir-618, hsa-mir-619, hsa-mir-620, hsa-mir-632, hsa-mir-638, hsa-mir-646, hsa-mir-649, hsa-mir-650, hsa-mir-6504, hsa-mir-6508, hsa-mir-6510, hsa-mir-6511b-1, hsa-mir-6511b-2, hsa-mir-6513, hsa-mir-6515, hsa-mir-660, hsa-mir-661, hsa-mir-664a, hsa-mir-6724-1, hsa-mir-6724-2, hsa-mir-6724-3,
hsa-mir-6724-4, hsa-mir-6728, hsa-mir-6734, hsa-mir-6741, hsa-mir-6748, hsa-mir-6754, hsa-mir-6755, hsa-mir-6762, hsa-mir-6763, hsa-mir-6769b, hsa-mir-6772, hsa-mir-6775, hsa-mir-6776, hsa-mir-6777, hsa-mir-6779, hsa-mir-6784, hsa-mir-6785, hsa-mir-6787, hsa-mir-6791, hsa-mir-6793, hsa-mir-6796, hsa-mir-6811, hsa-mir-6813, hsa-mir-6822, hsa-mir-6826,
hsa-mir-6827, hsa-mir-6828, hsa-mir-6829, hsa-mir-6832, hsa-mir-6843, hsa-mir-6845, hsa-mir-6852, hsa-mir-6853, hsa-mir-6859-1, hsa-mir-6859-2, hsa-mir-6861, hsa-mir-6862-2, hsa-mir-6863, hsa-mir-6872, hsa-mir-6881, hsa-mir-6882, hsa-mir-6883, hsa-mir-6887, hsa-mir-6893, hsa-mir-7-1, hsa-mir-7-3, hsa-mir-7109, hsa-mir-7151, hsa-mir-7152, hsa-mir-7159,
hsa-mir-7161, hsa-mir-759, hsa-mir-760, hsa-mir-7844, hsa-mir-7846, hsa-mir-7849, hsa-mir-7854, hsa-mir-7973-2, hsa-mir-8086, hsa-mir-9-1, hsa-mir-9-2, hsa-mir-9-3, hsa-mir-922, hsa-mir-92b, hsa-mir-9900

Level 2: binding at a promoter supported by high-throughput data (85):
- hsa-mir-1303
- hsa-mir-4512
- hsa-mir-636
- hsa-mir-6512
- hsa-mir-1238
- hsa-mir-5089
- hsa-mir-3193
- hsa-mir-6816
- hsa-mir-5187
- hsa-mir-342
- hsa-mir-6817
- hsa-mir-455
- hsa-mir-584
- hsa-mir-937
- hsa-mir-7160
- hsa-mir-6859-3
- hsa-mir-1278
- hsa-mir-5695
- hsa-mir-5000
- hsa-mir-4663
- hsa-mir-5001
- hsa-mir-30e
- hsa-mir-2909
- hsa-mir-4769
- hsa-mir-194-1
- hsa-mir-4451
- hsa-mir-4263
- hsa-mir-6730
- hsa-mir-6766
- hsa-mir-5702
- hsa-mir-4503
- hsa-mir-4774
- hsa-mir-21
- hsa-mir-3121
- hsa-mir-4518
- hsa-mir-3128
- hsa-mir-6718
- hsa-mir-1914
- hsa-mir-608
- hsa-mir-7850
- hsa-mir-486-1
- hsa-mir-215
- hsa-mir-647
- hsa-mir-4639
- hsa-mir-147b
- hsa-mir-7847
- hsa-mir-615
- hsa-mir-7111
- hsa-mir-6866
- hsa-mir-3134
- hsa-mir-3142
- hsa-mir-628
- hsa-mir-3929
- hsa-mir-4485
- hsa-mir-6516
- hsa-mir-6847
- hsa-mir-223
- hsa-mir-877
- hsa-mir-1273d
- hsa-mir-4804
- hsa-mir-146a
- hsa-mir-4287
- hsa-mir-6771
- hsa-mir-187
- hsa-mir-4698
- hsa-mir-1302-5
- hsa-mir-148b
- hsa-mir-3150a
- hsa-mir-3684
- hsa-mir-612
- hsa-mir-4438
- hsa-mir-8077
- hsa-mir-1180
- hsa-mir-126
- hsa-mir-7855
- hsa-mir-1200
- hsa-mir-4461
- hsa-mir-1244-1
- hsa-mir-4738
- hsa-mir-7848
- hsa-mir-762
- hsa-mir-30c-1
- hsa-mir-499a
- hsa-mir-3115
- hsa-mir-196b

Transcription factor: SMAD1 (SMAD family member 1)
